Organism: Homo sapiens
Source: Probes & Drugs

Targets (4):
- CYP3A4 (cytochrome P450 family 3 subfamily A member 4): biochemical pActivity 4.8
- ALDH1A1 (aldehyde dehydrogenase 1 family member A1): biochemical pActivity 4.65
- KMT2A (lysine methyltransferase 2A): biochemical pActivity 4.7
- MEN1 (menin 1): biochemical pActivity 4.7

Compound: PD002034
